decreased pacinian corpuscle number
Mus musculus, Mouse Genome Informatics, Mammalian Phenotype annotations of single-gene genotypes

fewer than the expected number of the rapidly adapting mechanoreceptors found in subcutaneous tissue beneath both hairy and glabrous skin which normally contain an afferent nerve fiber surrounded by a capsule with multiple concentric layers and transmit signals generated by vibrations when grasping an object

Identifier: MP:0030996
Synonyms: decreased lamellar corpuscle number; decreased lamellated corpuscle number; reduced lamellar corpuscle number; reduced lamellated corpuscle number; reduced pacinian corpuscle number
Parent terms: is a abnormal pacinian corpuscle morphology

Genes whose perturbation gives this phenotype (2):
- Etv1 (ets variant 1): Etv1<tm1Tmj>/Etv1<+> PMID:16493690; Etv1<tm2Tmj>/Etv1<+> PMID:16493690
- Etv4 (ets variant 4): Etv4<tm1Arbr>/Etv4<tm1Arbr> PMID:16493690
